Organism: Danio rerio
Source: FishEnrichr library Anatomy GeneRIF Predicted zscore
Set type: genes predicted for the term from their co-expression with genes already linked to it

Genes (38):
- nrarpa (NOTCH regulated ankyrin repeat protein a)
- cdon (cell adhesion associated, oncogene regulated)
- fabp7a (fatty acid binding protein 7, brain, a)
- nr2f1a (nuclear receptor subfamily 2, group F, member 1a)
- epha4a (eph receptor A4a)
- arxa (aristaless related homeobox a)
- amotl2a (angiomotin like 2a)
- hmx4 (H6 family homeobox 4)
- pou3f2b (POU class 3 homeobox 2b)
- six3b (SIX homeobox 3b)
- tbx2b (T-box transcription factor 2b)
- boc (BOC cell adhesion associated, oncogene regulated)
- gja1b (gap junction protein alpha 1b)
- ascl1a (achaete-scute family bHLH transcription factor 1a)
- notch3 (notch receptor 3)
- sox2 (SRY-box transcription factor 2)
- mdka (midkine a)
- gpc4 (glypican 4)
- otx2b (orthodenticle homeobox 2b)
- tfap2a (transcription factor AP-2 alpha)
- dld (deltaD)
- yap1 (Yes1 associated transcriptional regulator)
- cdh2 (cadherin 2, type 1, N-cadherin (neuronal))
- smo (smoothened, frizzled class receptor)
- sox11a (SRY-box transcription factor 11a)
- pcdh18b (protocadherin 18b)
- vsx2 (visual system homeobox 2)
- sfrp5 (secreted frizzled-related protein 5)
- sox9a (SRY-box transcription factor 9a)
- mmp2 (matrix metallopeptidase 2)
- pitx3 (paired-like homeodomain 3)
- wls (Wnt ligand secretion mediator)
- crabp2a (cellular retinoic acid binding protein 2, a)
- fgfr2 (fibroblast growth factor receptor 2)
- neurog1 (neurogenin 1)
- ascl1b (achaete-scute family bHLH transcription factor 1b)
- her12 (hairy-related 12)
- dla (deltaA)

Gene set: presumptive forebrain midbrain boundary
